# ionotropic glutamate receptor binding

Organism: Caenorhabditis elegans
Source: Gene Ontology annotations
Aspect: molecular function
Evidence codes: IBA biological aspect of ancestor; IPI physical interaction

Binding to an ionotropic glutamate receptor. Ionotropic glutamate receptors bind glutamate and exert an effect through the regulation of ion channels.

Genes annotated directly (2):
- shn-1 (Protein shank): enables, IBA
- usp-46 (Ubiquitin carboxyl-terminal hydrolase 46): enables, IPI with glr-1 PMID:21273419

Identifier: GO:0035255
Parent terms: is a glutamate receptor binding
